GO term: membrane fusion involved in acrosome reaction
Species: Rattus norvegicus
Database: Gene Ontology annotations
Description: The fusion of the plasma membrane of the sperm with the outer acrosomal membrane.
Identifier: GO:0002078
Synonyms: membrane fusion involved in the acrosomal reaction
Parent terms: is a cellular process involved in reproduction in multicellular organism; is a membrane fusion; part of acrosome reaction
Aspect: biological process
Evidence codes: ISO sequence orthology

Genes annotated directly (1):
- Fer1l5 (fer-1-like family member 5): involved in, ISO
